microRNA set: regulation of oxidoreductase activity (GO:0051341)
Species: Homo sapiens
Database: miEAA, GO Annotations indirect mature

microRNAs (9):
hsa-miR-941, hsa-miR-1247-3p, hsa-miR-711, hsa-miR-6745, hsa-miR-186-3p, hsa-miR-363-5p, hsa-miR-8071, hsa-miR-4285, hsa-miR-4800-5p
